Organism: Arabidopsis thaliana
Source: Gene Ontology annotations
Aspect: biological process
Evidence codes: IMP mutant phenotype

Genes annotated directly (1):
- TIF3H1 (translation initiation factor 3 subunit H1): involved in, IMP PMID:15548739

GO term: response to maltose
Any process that results in a change in state or activity of a cell or an organism (in terms of movement, secretion, enzyme production, gene expression, etc.) as a result of a maltose stimulus.
Identifier: GO:0034286
Synonyms: response to maltose stimulus
Parent terms: is a response to disaccharide
